CALCR
Homo sapiens, miEAA, miRTarBase mature

microRNAs (10):
hsa-miR-29a-3p, hsa-miR-4424, hsa-miR-4668-3p, hsa-miR-4698, hsa-miR-4735-5p, hsa-miR-4760-3p, hsa-miR-520a-5p, hsa-miR-525-5p, hsa-miR-548c-3p, hsa-miR-8063
